# KHDC1

Organism: Homo sapiens
Source: miEAA, NPInter precursor

microRNAs (4):
hsa-mir-148a hsa-mir-148b hsa-mir-181c hsa-mir-181d
